# protein localization to chromosome (GO:0034502)

Organism: Saccharomyces cerevisiae
Source: YeastEnrichr library GO Biological Process 2018
Set type: genes annotated to a Gene Ontology biological process

Genes (20):
HFM1, RPD3, FOB1, CTF19, TEL2, CHL4, TOF2, YKU80, SGO1, TFC3, IML3, SCC2, ZIP1, REC8, SCM3, MCM21, LRS4, SPO13, RTS1, CSM1
